GO term: 4-hydroxy-3-all-trans-polyprenylbenzoate oxygenase activity
Species: Schizosaccharomyces pombe
Database: Gene Ontology annotations
Description: Catalysis of the reaction: 4-hydroxy-3-all-trans-polyprenylbenzoate + 2 H+ + O2 + 2 reduced [2Fe-2S]-[ferredoxin] = 3,4-dihydroxy-5-all-trans-polyprenylbenzoate + H2O + 2 oxidized [2Fe-2S]-[ferredoxin].
Identifier: GO:0106364
Parent terms: is a oxidoreductase activity, acting on paired donors, with incorporation or reduction of molecular oxygen, reduced iron-sulfur protein as one donor, and incorporation of one atom of oxygen
Aspect: molecular function
Evidence codes: IEA electronic annotation

Genes annotated directly (1):
- coq6 (monooxygenase Coq6): enables, IEA
